CTD Gene-Disease Associations
Organism: Homo sapiens
Source: Harmonizome
Disease-gene interactions from manually curated literature

Anodontia: IRX5, PAX9, MSX1
Gonadal Dysgenesis, 46,XY: NR5A1
Tooth Agenesis, Selective, 2: HYD2
Spinocerebellar Ataxia 31: BEAN1, PLEKHG4
Carcinoma, Embryonal: FASLG, TUBA4A
VACTERL hydrocephaly: PTEN
Endocarditis, Bacterial: PGD, SLC22A8, ABCC2
Gliosarcoma: CYP2C18, CYP2B6, VEGFA, POR
Retinitis Pigmentosa 6: RP6
Leri-Weil syndrome: SHOX
Holoprosencephaly 3: SHH
Hypophosphatasia, Infantile: ALPL
Rosselli-Gulienetti Syndrome: NECTIN1
  Rosselli-Gulienetti syndrome is a type of ectodermal dysplasia characterized by anhidrosis, hypotrichosis, cleft and lip palate, microdontia and syndactyly. (Orphanet Rare Disease Ontology, Orphanet_90339)
Kyphoscoliosis 1: KYPSC1
Cataract, Zonular Pulverulent 3: GJA3
Hennekam lymphangiectasia lymphedema syndrome: CCBE1
Retinitis Pigmentosa 29: RP29
Self Mutilation: DRD1, DRD2, FOS, TH, FOSB, RGS2
Choroidal Neovascularization: VEGFA
  new, abnormal, vessel development of the thin, highly vascularized membrane covering most of the posterior of the eye between the retina and the sclera (Mammalian Phenotype Ontology, MP_0005546)
Otosclerosis 4: OTSC4
Ectopia pupillae: PAX6
  A malposition of the pupil owing to a developmental defect of the iris. (Human Phenotype Ontology, HP_0009918)
Retinitis Pigmentosa 9: RP9
Schistosomiasis mansoni: SOD1, NOS2, SM1, TLR9
Macrocephaly Autism Syndrome: PTEN
Hyperthyroxinemia: DIO1
Wiskott-Aldrich Syndrome: WAS
  OMIM mapping confirmed by DO. [SN]. (Human Disease Ontology, DOID_9169)
Perisylvian syndrome: SRPX2
Vesico-Ureteral Reflux: VUR
  A ureteral disease characterized by backward flow of urine from the urinary bladder into the ureter. (Human Disease Ontology, DOID_9620)
Urinary Bladder, Neurogenic: CHRM2, CALCA, CNOT7
Retinitis Pigmentosa 31: TOPORS
